GO term: bioadhesive activity
Species: Drosophila melanogaster
Database: Gene Ontology annotations
Description: A structural molecule ativity that mediates an organism's attachment to an environmental substrate via stable, non-selective binding by a protein to an external surface. Examples includes proteins used by insects to anchor pupae to surfaces.
Identifier: GO:0140073
Parent terms: is a structural molecule activity
Aspect: molecular function
Evidence codes: EXP inferred from experiment; ISS sequence or structural similarity

Genes annotated directly (7):
- Sgs1 (Salivary gland secretion 1): enables, EXP PMID:825230
- Sgs3 (Salivary gland secretion 3): enables, EXP PMID:825230
- Sgs4 (Salivary gland secretion 4): enables, EXP PMID:825230
- Sgs5 (Salivary gland secretion 5): enables, EXP PMID:825230
- Sgs5bis (Sgs5bis): enables, ISS
- Sgs7 (Salivary gland secretion 7): enables, EXP PMID:825230
- Sgs8 (Salivary gland secretion 8): enables, EXP PMID:825230
